# hypotonia-cystinuria syndrome

Organism: Homo sapiens
Source: GenCC gene-disease validity submissions

Genes (1):
- PREPL (prolyl endopeptidase like): strong (autosomal recessive, G2P) PMID:24610330

Identifier: MONDO:0011669
